DIPHENADIONE
Homo sapiens, Probes & Drugs

Targets (9):
- ADORA3 (adenosine A3 receptor): biochemical pActivity 6.14
- ADRA1A (adrenoceptor alpha 1A): cellular pActivity 5.3
- CHRM1 (cholinergic receptor muscarinic 1): cellular pActivity 5.14
- FFP: biochemical pActivity 4.7
- KMT2A (lysine methyltransferase 2A): biochemical pActivity 4.7
- MEN1 (menin 1): biochemical pActivity 4.7
- PTGS1 (prostaglandin-endoperoxide synthase 1): biochemical pActivity 4.75
- TBXA2R (thromboxane A2 receptor): cellular pActivity 5.44
- THRB (thyroid hormone receptor beta): biochemical pActivity 4.45
